# Microglial cell, Bone marrow

Organism: Homo sapiens
Source: CellMarker 2.0
Tissue: Bone marrow
Condition: normal

Marker genes (17):
- BTG2 (BTG anti-proliferation factor 2): experiment (PMID 34707603)
- MTGENES: experiment (PMID 34707603)
- RGS1 (regulator of G protein signaling 1): experiment (PMID 34707603)
- MEF2C (myocyte enhancer factor 2C): experiment (PMID 34707603)
- FUS (FUS DNA/RNA binding protein): experiment (PMID 34707603)
- ATF3 (activating transcription factor 3): experiment (PMID 34707603)
- SON (SON DNA and RNA binding protein): experiment (PMID 34707603)
- CX3CR1 (C-X3-C motif chemokine receptor 1): experiment (PMID 34707603)
- P2RY12 (purinergic receptor P2Y12): experiment (PMID 34707603)
- MALAT1 (metastasis associated lung adenocarcinoma transcript 1): experiment (PMID 34707603)
- TRA2B (transformer 2 beta homolog): experiment (PMID 34707603)
- FOS (Fos proto-oncogene, AP-1 transcription factor subunit): experiment (PMID 34707603)
- RGS2 (regulator of G protein signaling 2): experiment (PMID 34707603)
- JUN (Jun proto-oncogene, AP-1 transcription factor subunit): experiment (PMID 34707603)
- DUSP1 (dual specificity phosphatase 1): experiment (PMID 34707603)
- MEF2A (myocyte enhancer factor 2A): experiment (PMID 34707603)
- TMEM119 (transmembrane protein 119): experiment (PMID 34707603)

Cell Ontology: CL:0000129
Papers: p38 MAP Kinase Signaling in Microglia Plays a Sex-Specific Protective Role in CNS Autoimmunity and Regulates Microglial Transcriptional States. Frontiers in immunology 2021 (PMID 34707603)
